# PMC4489805-pone.0132249.s009.xls-VDR signal-SDEG Involved In VDR Signaling Network VDR

Organism: Homo sapiens
Source: Enrichr library Rummagene transcription factors
Set type: gene sets mined from supplementary tables of open-access papers
Resource: https://rummagene.com/

Genes (65):
- CASP9 (caspase 9)
- CASR (calcium sensing receptor)
- CAV1 (caveolin 1)
- CCL5 (C-C motif chemokine ligand 5)
- CD14 (CD14 molecule)
- CDKN1A (cyclin dependent kinase inhibitor 1A)
- CDKN1B (cyclin dependent kinase inhibitor 1B)
- COL1A1 (collagen type I alpha 1 chain)
- CTNNB1 (catenin beta 1)
- EIF3I (eukaryotic translation initiation factor 3 subunit I)
- FOXO3 (forkhead box O3)
- GNPAT (glyceronephosphate O-acyltransferase)
- HGF (hepatocyte growth factor)
- HMGN3 (high mobility group nucleosomal binding domain 3)
- HNRNPC (heterogeneous nuclear ribonucleoprotein C)
- HNRNPCL1 (heterogeneous nuclear ribonucleoprotein C like 1)
- HNRNPCL2 (heterogeneous nuclear ribonucleoprotein C like 2)
- HNRNPCL4 (heterogeneous nuclear ribonucleoprotein C like 4)
- HTT (huntingtin)
- IER3 (immediate early response 3)
- IFI44L (interferon induced protein 44 like)
- IGFBP5 (insulin like growth factor binding protein 5)
- IL15 (interleukin 15)
- KDM5A (lysine demethylase 5A)
- LIMA1 (LIM domain and actin binding 1)
- MAPK1 (mitogen-activated protein kinase 1)
- MAPK13 (mitogen-activated protein kinase 13)
- MAPK14 (mitogen-activated protein kinase 14)
- MED12 (mediator complex subunit 12)
- MED6 (mediator complex subunit 6)
- MGP (matrix Gla protein)
- MXD1 (MAX dimerization protein 1)
- NCOA1 (nuclear receptor coactivator 1)
- NCOA6 (nuclear receptor coactivator 6)
- NCOR2 (nuclear receptor corepressor 2)
- NR3C1 (nuclear receptor subfamily 3 group C member 1)
- NR4A1 (nuclear receptor subfamily 4 group A member 1)
- NRIP1 (nuclear receptor interacting protein 1)
- NSD1 (nuclear receptor binding SET domain protein 1)
- OSM (oncostatin M)
- PPARD (peroxisome proliferator activated receptor delta)
- PPP1CC (protein phosphatase 1 catalytic subunit gamma)
- PRKAR1A (protein kinase cAMP-dependent type I regulatory subunit alpha)
- RAD50 (RAD50 double strand break repair protein)
- RB1 (RB transcriptional corepressor 1)
- RUNX1 (RUNX family transcription factor 1)
- RUNX3 (RUNX family transcription factor 3)
- SERPINB1 (serpin family B member 1)
- SIN3A (SIN3 transcription regulator family member A)
- SLIRP (SRA stem-loop interacting RNA binding protein)
- SMAD3 (SMAD family member 3)
- SMARCA4 (SWI/SNF related BAF chromatin remodeling complex subunit ATPase 4)
- SPP1 (secreted phosphoprotein 1)
- SRC (SRC proto-oncogene, non-receptor tyrosine kinase)
- SRPK1 (SRSF protein kinase 1)
- STAT3 (signal transducer and activator of transcription 3)
- STAT4 (signal transducer and activator of transcription 4)
- SULT2A1 (sulfotransferase family 2A member 1)
- TAF7 (TATA-box binding protein associated factor 7)
- TCF4 (transcription factor 4)
- TDG (thymine DNA glycosylase)
- THBD (thrombomodulin)
- TRIM24 (tripartite motif containing 24)
- TRRAP (transformation/transcription domain associated protein)
- YY1 (YY1 transcription factor)

Study: PMC4489805
